Organism: Homo sapiens
Source: miEAA, miRTarBase mature

microRNAs (17):
- hsa-miR-1184
- hsa-miR-1304-3p
- hsa-miR-1343-3p
- hsa-miR-24-3p
- hsa-miR-378g
- hsa-miR-4284
- hsa-miR-4418
- hsa-miR-4437
- hsa-miR-4674
- hsa-miR-509-3-5p
- hsa-miR-509-5p
- hsa-miR-6742-3p
- hsa-miR-6783-3p
- hsa-miR-6852-5p
- hsa-miR-6890-3p
- hsa-miR-7156-3p
- hsa-miR-939-3p

microRNA set: PLIN5
